Organism: Homo sapiens
Source: DisGeNET, all sources
Class: Neoplastic Process

Score 0.1 to 0.3 (6):
TSC2, TSC1, IFNG, PTCH1, PTCH2, SUFU

Disease: Cardiac rhabdomyoma
UMLS: C1332852
